Organism: Homo sapiens
Source: MSigDB 2026.2.Hs, GO molecular function

Members (7):
- POMT2 (protein O-mannosyltransferase 2)
- TMTC3 (transmembrane O-mannosyltransferase targeting cadherins 3)
- TMTC4 (transmembrane O-mannosyltransferase targeting cadherins 4)
- TMEM260 (transmembrane protein 260)
- TMTC1 (transmembrane O-mannosyltransferase targeting cadherins 1)
- POMT1 (protein O-mannosyltransferase 1)
- TMTC2 (transmembrane O-mannosyltransferase targeting cadherins 2)

Gene set: GOMF_DOLICHYL_PHOSPHATE_MANNOSE_PROTEIN_MANNOSYLTRANSFERASE_ACTIVITY
dolichyl-phosphate-mannose-protein mannosyltransferase activity
Exact source: GO:0004169
